Compound: SB 222200
Species: Homo sapiens
Database: DSigDB
Evidence: PubChem bioassay activity

Targets (7):
- ALDH1A1 (aldehyde dehydrogenase 1 family member A1): Potency 5.0119 uM; Potency 15.8489 uM
- CYP1A2 (cytochrome P450 family 1 subfamily A member 2)
- CYP2C19 (cytochrome P450 family 2 subfamily C member 19): Potency 25.1189 uM
- CYP2C9 (cytochrome P450 family 2 subfamily C member 9): Potency 12.5893 uM
- CYP3A4 (cytochrome P450 family 3 subfamily A member 4): Potency 7.9433 uM
- NFKB1 (nuclear factor kappa B subunit 1): Potency 12.5893 uM
- TSHR (thyroid stimulating hormone receptor): Potency 15.8489 uM; Potency 25.1189 uM
